microRNA set: sperm mitochondrion organization (GO:0030382)
Species: Mus musculus
Database: miEAA, GO Annotations indirect mature

microRNAs (13):
mmu-miR-541-5p, mmu-miR-344d-3p, mmu-miR-467f, mmu-miR-3095-3p, mmu-miR-301b-3p, mmu-miR-140-5p, mmu-miR-344e-3p, mmu-miR-466f-3p, mmu-miR-24-3p, mmu-miR-669f-3p, mmu-miR-3069-3p, mmu-miR-3572-3p, mmu-miR-410-3p
